# sphingomyelin synthase activity

Organism: Arabidopsis thaliana
Source: Gene Ontology annotations
Aspect: molecular function
Evidence codes: IBA biological aspect of ancestor

Catalysis of the reaction: 1,2-diacyl-sn-glycero-3-phosphocholine + ceramide = 1,2-diacyl-sn-glycerol + sphingomyelin.

Genes annotated directly: enables, IBA (4):
AtIPCS3, AtIPCS1, AtIPCS2, AT1G43580

Identifier: GO:0033188
Parent terms: is a phosphotransferase activity, for other substituted phosphate groups
